Organism: Homo sapiens
Source: DisGeNET, all sources
Class: Disease or Syndrome

Score 0.1 to 0.3 (1):
CASR

Score below 0.1, mostly text-mined (11):
- PTH (parathyroid hormone)
- GCM2 (GCM transcription factor 2)
- ARR3 (arrestin 3)
- CXADR (CXADR cell adhesion molecule)
- PRKAR1A (protein kinase cAMP-dependent type I regulatory subunit alpha)
- SPG7 (SPG7 matrix AAA peptidase subunit, paraplegin)
- NR1I3 (nuclear receptor subfamily 1 group I member 3)
- TRIM13 (tripartite motif containing 13)
- CXADRP1 (CXADR pseudogene 1)
- ESR1 (estrogen receptor 1)
- GATA3 (GATA binding protein 3)

Disease: Hypoparathyroidism - autosomal dominant
UMLS: C0342345
